# abnormal peroxidase activity

Organism: Mus musculus (genes given as human orthologs)
Source: Harmonizome dataset MPO Gene-Phenotype Associations
Set type: phenotype
Association: gene-phenotype associations from phenotyping studies of knockout mice
Measurement: association by various assays depending on phenotype

anomaly in the ability to catalyze the reaction: donor + hydrogen peroxide = oxidized donor + 2 H2O (Mammalian Phenotype Ontology, MP_0012579)

Genes (7):
MIR144, LRP2, MIR451A, AIFM1, CAT, GPX1, GPX3

Link: http://www.informatics.jax.org/searches/Phat.cgi?id=MP:0012579
